Organism: Homo sapiens
Source: ChEA3 tissue library, innate immunity
Content: genes co-expressed with the factor in samples of this tissue

Co-expressed genes (300):
FUT2BP, TLL2, VRTN, CLDND2, BMS1P17, RGSL1, ANXA13, WDR72, GVQW1, RP11-333E13.4, C1orf167, FXYD3, CIAO3, ATP5MGL, IGKJ1, CTCFL, RP11-694O4.1, RIPPLY3, DFFB, FBXW12, RPS2P45, SLC6A14, ANKAR, PANO1, NRIP2,
BANK1, RP11-766H1.1, NPAP1P2, SULT1E1, ACSM2B, RP11-73E6.2, CCDC198, ZPBP2, RPS6P16, CH17-60O17.7, CHMP1B2P, BBIP1, RPL13AP20, RP11-480N24.4, SLC52A3, RP11-1084A12.1, ELF3, OAZ3, RP13-585F24.1, ANAPC4, RPSAP18, RPS6P7, OR11H13P, CDH15, ZNF559,
AC003006.7, OTP, SHISAL2A, OR11H12, RP11-1060J15.3, RPL7P41, HMGB1P7, RP11-142L1.3, FAM90A18, FAM90A19, FAM90A9, FAM90A16, CCDC187, OR2AO1P, EEF1DP6, CTD-2643K12.1, PCGF7P, RNF43, SHLD2P2, SRMP2, HMGB1P16, RP11-236P24.1, RPL36AP13, ADAMTS6, RPS3AP41,
MROH2B, ZNF460, NFX1, ATP6V1G1P7, MAGEA10, RPL17P33, RP11-677M14.6, NMD3P1, XBP1P1, RP11-432M8.18, RP11-383F6.1, RP11-151H2.3, DAO, DBIL5P2, RPL32P26, PATE2, IGKV1-9, SLC23A3, DPH7, ANKFN1, MBD3L3, PKD2L2, TEX11, TULP1, TREML2,
PARN, IGHM, TEX12, RPS26P56, SMIM31, RP5-1009N12.1, UCP3, FTLP15, RPS11P6, RP11-834C11.7, RP11-50E11.2, RP11-347J14.4, MTND5P5, SACK1C, GDF5, FFAR1, IARS2P1, ST13P5, UBTFL9, AC007326.1, OBSCN-AS1, ZNF599, IGKC, RP11-472B18.1, IGFL4,
OR2A7, FAM9C, BTBD7P1, ESAM, RTKN2, RP11-95J11.1, TRAV29DV5, POU6F2, MS4A1, FAM50B, LYG2, MBLAC1, ST6GAL1, PIGFP2, DND1P1, RP11-464D20.2, RP11-175P19.2, COA1, RPSAP49, PDILT, MARK2P4, STIM1, DDX19B, RDH16, RP3-499B10.3,
NOG, STRIP1, AGAP10P, CLEC3A, EIF3EP2, RASSF6, KCNJ12, TPTE2P2, NME9, PRICKLE3, ZSCAN21, MIXL1, H3C6, FAM90A24, SLC19A4P, MATN1, CD79A, MYO18B, RP11-767N6.2, HERPUD2, CCDC32, TTC34, CTD-2542C24.2, CATSPER2P1, BCO2,
LDHAL6CP, XRCC6P2, MTRNR2L13, DPPA3, USP29, FAM151B, PDE7B, EMBP1, RP11-253E3.1, MRPS17P1, AC007969.5, LIPE, LPIN3, CEP164P1, AL049794.1, MOBP, CFAP65, SOSTDC1, SNTN, IGKJ3, EEF1DP1, C12orf42, SLC22A25, FOXI3, PABPC1P11,
CD300LD, SYCE2, AC011330.5, AC009961.5, SYPL2, IGKJ4, IGKJ5, BBS4, GFRAL, EGFEM1P, SPPL2B, DCDC1, ZDHHC23, GLYATL1P2, PPP1R14D, ZRSR2P1, ZBTB24, RP3-340H11.2, HMGB1P8, FABP2, ESRRG, RPL18AP15, BTN3A2, CASP14, TPD52L1,
SMAGP, IGSF1, AC233755.2, MTND5P19, ADH1C, DYM, IGHV3-20, ACSM3, CKLF-CMTM1, CEACAMP3, ZMYM1, RP11-179A10.2, PABPC1P6, RP11-201O14.1, FAM27D1, RP11-1217F2.22, EHMT1, CTD-2611O12.6, OR4C9P, AC093166.2, RP11-10F11.3, PABPC1P8, CTC-352P4.1, PABPC1P13, CTD-3018O17.5,
PABPC1P12, OR1E1, PABPC1P9, CTD-2350C19.5, UBTFL5, PSMD10P1, AL355480.1, OR11A1, RP13-1056D16.2, AC002310.10, RP11-156G14.6, CRYBA1, PHYHD1, RP11-241F15.1, RP11-395P16.1, FAM218A, SLCO1A2, BCO1, RP11-93I21.2, THAP12P9, PAX5, XXBAC-B33L19.15, RP11-737O24.3, PSMD10P2, CCDC192,
DSG1, ZSCAN12, PRORSD1P, ELK4, RP11-161H23.8, IGKV3-11, RP11-314N13.10, RPL9P3, PLIN1, TSPAN19, GDPD4, IGHV3-30, LY9, RPSAP76, GPX7, ACSM1, APOBEC3F, MTND5P9, CTRL, UBTFL1, COL20A1, RP11-153I24.5, PCNAP3, AGGF1P8, MAPDA

Transcription factor: PROX2 (prospero homeobox 2)
